Organism: Caenorhabditis elegans
Source: WormEnrichr library Phenotypes WormBase 2018
Set type: genes associated with a phenotype

Genes (24):
daf-16, C32D5.11, nhl-1, cep-1, akt-2, hrdl-1, eel-1, car-1, F55B11.3, R13H8.4, cgh-1, tank-1, R13H8.5, R13H8.3, Y7A9C.1, abl-1, rad-51, rpm-1, akt-1, T02C12.4, ced-9, gex-5, rcq-5, cey-3

Set: germ cell hypersensitive ionizing radiation WBPhenotype:0000731
